FOXO3 (forkhead box O3) (part 2 of 2)
Homo sapiens, TFLink, small- and large-scale evidence

Targets, continued:
MTARC2, MTBP, MTCH2, MTCP1, MTERF3, MTERF4, MTF1, MTF2, MTFMT, MTFP1, MTFR2, MTG2, MTHFD1L, MTHFR, MTHFS, MTHFSD, MTIF2, MTLN, MTMR1, MTMR10, MTMR12, MTMR3, MTMR4, MTMR9, MTOR,
MTPAP, MTRF1L, MTRR, MTSS1, MTTP, MTUS1, MTX1, MUL1, MVB12A, MVB12B, MXD1, MXRA7, MYB, MYBBP1A, MYCBP2, MYCN, MYDGF, MYG1, MYH9, MYL12B, MYL6, MYLIP, MYNN, MYO15A, MYO15B,
MYO1A, MYO1B, MYO1C, MYO1D, MYO1H, MYO5A, MYO5C, MYO7A, MYOCD, MYOM1, MYORG, MYRF, MYRFL, MZT2B, N4BP1, N4BP2L1, N4BP2L2, NAA10, NAA20, NAA25, NAA50, NAA80, NAAA, NABP1, NABP2,
NACA, NACC1, NADK, NAE1, NAF1, NAGLU, NAGPA, NAIF1, NAMPT, NANS, NAPA, NAPG, NARF, NARS1, NASP, NAT10, NAT8, NAT9, NATD1, NAXE, NBAS, NBEAL1, NBN, NBPF1, NBPF9,
NCAPD3, NCAPG, NCAPG2, NCAPH, NCAPH2, NCBP2, NCBP2AS2, NCBP3, NCEH1, NCKIPSD, NCLN, NCOA1, NCOA2, NCOA3, NCOA4, NCOA7, NCOR2, NCR3LG1, NDC80, NDEL1, NDOR1, NDRG2, NDST1, NDUFA10, NDUFA11,
NDUFA12, NDUFA2, NDUFA5, NDUFA6, NDUFAB1, NDUFAF1, NDUFAF3, NDUFAF6, NDUFB6, NDUFB7, NDUFB9, NDUFS2, NDUFS3, NDUFS4, NDUFS6, NDUFS7, NDUFS8, NDUFV3, NECAB3, NECAP1, NECAP2, NECTIN1, NEDD4, NEDD4L, NEDD9,
NEK1, NEK11, NEK4, NEK7, NEK8, NELFA, NELFB, NELFCD, NELFE, NEMF, NEMP2, NES, NET1, NETO2, NEU4, NEURL3, NEURL4, NEXN, NFAT5, NFATC2, NFATC3, NFATC4, NFE2, NFE2L1, NFE2L2,
NFIA, NFIB, NFIC, NFIX, NFKB1, NFKBIA, NFKBID, NFKBIE, NFKBIL1, NFKBIZ, NFRKB, NFU1, NFX1, NFYB, NFYC, NGDN, NGEF, NGLY1, NGRN, NHERF1, NHERF2, NHLRC1, NHLRC3, NHSL1, NIBAN2,
NIF3L1, NIFK, NINJ1, NIP7, NIPAL3, NIT1, NKAIN4, NKD1, NKD2, NKRF, NKTR, NLGN2, NLN, NLRC4, NME1, NME2, NME4, NME6, NMNAT3, NMRAL1, NMT1, NMT2, NMUR1, NOA1, NOC2L,
NOC3L, NOC4L, NOCT, NODAL, NOG, NOL12, NOL3, NOL4L, NOL6, NOL7, NOL9, NOMO1, NOMO2, NOMO3, NOP10, NOP16, NOP53, NOP56, NOP58, NOPCHAP1, NOS3, NOSIP, NOTCH1, NOTUM, NOXO1,
NPAS2, NPC2, NPDC1, NPHP1, NPHP3, NPL, NPLOC4, NPM1, NPM2, NPM3, NPPB, NPRL2, NPRL3, NPTX1, NPW, NQO1, NQO2, NR0B2, NR1D2, NR1H2, NR1H3, NR1I3, NR2C2, NR2C2AP, NR2F1,
NR2F6, NR3C1, NR4A1, NR4A2, NR6A1, NRARP, NRAS, NRBP1, NRBP2, NRDE2, NREP, NRIP1, NRM, NRSN2, NRTN, NSA2, NSD2, NSD3, NSG2, NSL1, NSMCE3, NSMCE4A, NSUN4, NSUN5, NSUN6,
NT5C3B, NT5DC1, NT5DC2, NT5DC3, NTAQ1, NTHL1, NTMT1, NTSR1, NUB1, NUCB1, NUCB2, NUCKS1, NUCLEOLIN, NUDC, NUDCD1, NUDCD2, NUDT1, NUDT13, NUDT16, NUDT17, NUDT19, NUDT22, NUDT6, NUDT7, NUDT9,
NUF2, NUMA1, NUP107, NUP133, NUP155, NUP205, NUP35, NUP54, NUP58, NUP93, NUS1, NUTM1, NVL, NXF1, NXN, NXPH3, NXT1, NXT2, OAF, OAS3, OAZ1, OAZ3, OBI1, OBSCN-AS1, OCEL1,
OCIAD1, ODAD4, ODAM, OGA, OGFOD3, OGFR, OGG1, OGT, OLFM1, OLFM2, OLFML2B, OLFML3, ONECUT1, ONECUT2, OPA1, OPA3, OPHN1, OPLAH, OPN3, OPRL1, ORC2, ORC3, OS9, OSBP, OSBP2,
OSBPL10, OSBPL11, OSBPL2, OSBPL6, OSBPL8, OSBPL9, OSCP1, OSGEP, OSGEPL1, OSGIN1, OSTC, OTOP2, OTUB1, OTUB2, OTUD3, OTUD4, OTUD7B, OXNAD1, OXTR, P2RX4, P3H3, P3H4, P4HA1, P4HA2, P4HB,
PA2G4, PAAF1, PAAT, PABPC1, PABPC4, PACRGL, PACS1, PACS2, PACSIN2, PAF1, PAFAH1B2, PAFAH1B3, PAH, PALB2, PALM, PALM3, PAM16, PANK1, PANK3, PANK4, PARD3B, PARK7, PARL, PARN, PARP1,
PARP12, PARP16, PARP2, PARP9, PARS2, PASK, PATZ1, PAWR, PAXBP1, PAXIP1, PAXX, PBK, PBRM1, PBX1, PBX2, PCBD1, PCBD2, PCBP2, PCBP4, PCCB, PCDH9, PCDHB16, PCDHB2, PCDHGB1, PCDHGB7,
PCED1B, PCF11, PCGF2, PCGF6, PCID2, PCIF1, PCK2, PCLAF, PCLO, PCMTD2, PCNA, PCNP, PCNT, PCNX1, PCNX4, PCSK6, PCTP, PCYOX1, PCYT1A, PDAP1, PDCD6IP, PDCD7, PDE11A, PDE4A, PDE4C,
PDE6D, PDE8A, PDE9A, PDGFRB, PDHX, PDIA3, PDIA6, PDIK1L, PDK1, PDLIM1, PDLIM2, PDP2, PDPK1, PDPR, PDRG1, PDS5A, PDS5B, PDSS1, PDXDC1, PDXP, PDZD8, PDZD9, PDZK1, PEAK1, PEBP4,
PECAM1, PECR, PEDS1, PEDS1-UBE2V1, PEG10, PELI3, PEMT, PER1, PER2, PERM1, PERP, PET100, PEX1, PEX11B, PEX12, PEX16, PEX19, PEX2, PEX3, PEX6, PFAS, PFDN2, PFDN5, PFKFB2, PFKFB4,
PFKL, PFKM, PGAM1, PGAM2, PGAM5, PGAP3, PGBD1, PGBD3, PGBD5, PGCKA1, PGD, PGF, PGGT1B, PGM3, PGM5, PGP, PGRMC1, PGRMC2, PGS1, PHACTR2, PHAX, PHB1, PHC2, PHETA1, PHF1,
PHF10, PHF12, PHF14, PHF19, PHF2, PHF21A, PHF23, PHF7, PHF8, PHKB, PHLDA1, PHLDB2, PHLDB3, PHLPP1, PHOSPHO2, PHPT1, PHRF1, PHYH, PI4K2B, PI4KB, PIAS1, PIBF1, PIERCE1, PIERCE2, PIGA,
PIGB, PIGBOS1, PIGC, PIGF, PIGG, PIGK, PIGL, PIGO, PIGP, PIGQ, PIGV, PIK3AP1, PIK3C2A, PIK3C3, PIK3CA, PIK3CD, PIK3R1, PIK3R2, PIK3R3, PIKFYVE, PIM1, PIM3, PIMREG, PIN4, PINK1,
PIP4K2A, PIP4K2B, PIP4K2C, PIP4P1, PIP4P2, PIP5K1B, PIP5K1C, PIPOX, PISD, PITHD1, PITPNC1, PITRM1, PITX1, PITX3, PJA2, PKD1L2, PKD2, PKDCC, PKIB, PKIG, PKM, PKMYT1, PKN1, PKN3, PKP2,
PKP4, PLA2G12A, PLA2G4D, PLA2G6, PLAAT5, PLAG1, PLAU, PLCG1, PLCG2, PLCH1, PLCXD2, PLD2, PLEC, PLEKHA5, PLEKHA7, PLEKHA8, PLEKHB2, PLEKHF1, PLEKHG2, PLEKHG4, PLEKHG5, PLEKHH1, PLEKHH3, PLEKHM3, PLEKHO1,
PLEKHO2, PLG, PLIN2, PLK1, PLK2, PLOD1, PLOD2, PLOD3, PLPP3, PLPP5, PLPP6, PLPP7, PLS3, PLSCR1, PLSCR3, PLSCR4, PLXDC1, PLXNB3, PLXNC1, PMF1, PML, PMM2, PMP22, PMPCA, PMS2,
PMVK, PNCK, PNMT, PNO1, PNP, PNPLA3, PNPLA4, PNPLA6, PNPLA7, PNPO, PNPT1, PNRC1, PNRC2, POC1A, POC1B, POC5, POFUT2, POGLUT1, POLA2, POLB, POLD1, POLD2, POLD4, POLDIP2, POLDIP3,
POLE, POLE3, POLE4, POLG, POLH, POLL, POLM, POLQ, POLR1A, POLR1C, POLR1D, POLR1F, POLR1G, POLR1H, POLR2A, POLR2B, POLR2C, POLR2D, POLR2E, POLR2G, POLR2J, POLR2J3, POLR2K, POLR2L, POLR3B,
POLR3C, POLR3D, POLR3G, POLR3GL, POLR3H, POLR3K, POLRMT, POM121, POM121C, POM121L2, POMGNT1, POMGNT2, POMT1, POMT2, POMZP3, POP1, POR, PORCN, POT1, POTEF, POU2AF1, POU2F1, POU4F1, PPARA, PPARGC1A,
PPCS, PPDPF, PPFIA1, PPFIA3, PPFIBP2, PPHLN1, PPIE, PPIG, PPIH, PPIL3, PPIL6, PPIP5K2, PPM1A, PPM1F, PPM1G, PPM1J, PPME1, PPOX, PPP1CA, PPP1R10, PPP1R11, PPP1R12A, PPP1R12C, PPP1R13B, PPP1R13L,
PPP1R15A, PPP1R16A, PPP1R18, PPP1R1C, PPP1R2, PPP1R26, PPP1R3B, PPP1R3C, PPP1R3D, PPP1R3G, PPP1R7, PPP1R8, PPP1R9A, PPP1R9B, PPP2CB, PPP2R5A, PPP2R5B, PPP2R5C, PPP2R5D, PPP3CA, PPP3CB, PPP3CC, PPP4R2, PPP4R3A, PPP5D1P,
PPP6C, PPP6R3, PPT1, PPWD1, PRAG1, PRAME, PRDM1, PRDM11, PRDM15, PRDM4, PRDM8, PRDX1, PRDX3, PRDX5, PRDX6, PRELID3A, PREX1, PRICKLE1, PRICKLE3, PRICKLE4, PRIM1, PRIM2, PRIMPOL, PRKAA1, PRKAA2,
PRKAB2, PRKACB, PRKAG1, PRKAR1A, PRKAR1B, PRKCA, PRKCD, PRKCE, PRKCG, PRKCH, PRKCSH, PRKCZ, PRKD2, PRKD3, PRKDC, PRKRIP1, PRLR, PRMT1, PRMT2, PRMT3, PRMT5, PRMT7, PRND, PROCA1, PRODH2,
PROS1, PROSER1, PROSER2, PROSER3, PROZ, PRPF18, PRPF3, PRPF31, PRPF38B, PRPF39, PRPF40A, PRPF40B, PRPF8, PRPSAP1, PRPSAP2, PRR11, PRR14L, PRR5, PRR5L, PRR7, PRRC1, PRRC2A, PRRC2B, PRRG1, PRRG2,
PRRT1B, PRRT2, PRSS56, PRSS8, PRTG, PRXL2A, PRXL2B, PSAPL1, PSCA, PSD, PSEN2, PSENEN, PSMA1, PSMA4, PSMA5, PSMA7, PSMB1, PSMB10, PSMB6, PSMB7, PSMC1, PSMC2, PSMC3IP, PSMC6, PSMD10,
PSMD12, PSMD13, PSMD2, PSMD5, PSMD6, PSMD7, PSMD8, PSMD9, PSME3, PSMF1, PSMG2, PSMG3, PSMG4, PSORS1C1, PSPH, PSRC1, PSTK, PTBP1, PTBP3, PTCD1, PTCD2, PTCD3, PTCH1, PTCHD4, PTDSS1,
PTDSS2, PTEN, PTGES3, PTGES3L, PTGR3, PTHLH, PTK2, PTK6, PTK7, PTMA, PTOV1, PTP4A2, PTPA, PTPN12, PTPN14, PTPN2, PTPN21, PTPN4, PTPN9, PTPRG, PTPRH, PTPRK, PTPRN2, PTPRO, PTRH1,
PTTG1IP, PUDP, PUF60, PUM2, PUM3, PURA, PURG, PUS1, PUS10, PUS3, PUS7L, PUSL1, PWP1, PWP2, PWWP2A, PXK, PXMP2, PXT1, PYCARD, PYCR1, PYCR2, PYCR3, PYGL, PYGO1, PYURF,
QARS1, QDPR, QRICH1, QRSL1, QSOX2, R3HDM2, RAB10, RAB11A, RAB11B, RAB11FIP2, RAB11FIP3, RAB11FIP4, RAB11FIP5, RAB14, RAB15, RAB21, RAB26, RAB27A, RAB2B, RAB35, RAB37, RAB3C, RAB3D, RAB3GAP1, RAB3IL1,
RAB40B, RAB43, RAB5IF, RAB7A, RAB8A, RABAC1, RABEP2, RABGGTA, RABGGTB, RABIF, RABL2B, RACGAP1, RACK1, RAD1, RAD17, RAD21, RAD50, RAD52, RAD54L, RAD9A, RAD9B, RAE1, RALA, RALGAPA1, RALGDS,
RAMAC, RAMP1, RAN, RANBP1, RANBP2, RANBP9, RANGRF, RAP1A, RAP1B, RAP2C, RAPGEF1, RAPGEF2, RAPGEF3, RAPGEF5, RARA, RARRES2, RARS1, RARS2, RASA1, RASGRF2, RASGRP3, RASIP1, RASSF3, RASSF4, RASSF5,
RASSF8, RB1, RBAK, RBAK-RBAKDN, RBBP5, RBBP9, RBCK1, RBFA, RBFOX2, RBIS, RBL1, RBM12, RBM12B, RBM15, RBM17, RBM18, RBM19, RBM22, RBM26, RBM27, RBM28, RBM33, RBM34, RBM4, RBM43,
RBM45, RBM47, RBM48, RBM5, RBM7, RBMS1, RBMX, RBP4, RBPJL, RBSN, RBX1, RC3H1, RCAN1, RCC1, RCC2, RCE1, RCL1, RCN1, RCOR1, RCOR3, RDH11, RDH5, RECK, RECQL4, REEP3,
REEP5, RELA, RELL1, REPIN1, RERE, RERG, RESF1, RETREG2, RETSAT, REV1, REXO1, REXO2, RFC3, RFC4, RFC5, RFFL, RFNG, RFT1, RFX1, RFX5, RFX7, RFXANK, RFXAP, RGMB, RGN,
RGS14, RGS19, RGS3, RGS5, RGS9, RHBDD1, RHBDD2, RHBDF1, RHBDF2, RHBG, RHCE, RHEBL1, RHEX, RHNO1, RHOB, RHOBTB2, RHOBTB3, RHOD, RHOF, RHOQ, RHOT2, RHPN2, RIC8A, RIDA, RIGI,
RILPL2, RIMS3, RIN2, RIOK2, RIOK3, RIPOR3, RIT1, RITA1, RLF, RLIG1, RMC1, RMDN1, RMDN2, RMI2, RMND1, RMND5A, RMND5B, RNASE11, RNASEH2B, RNASEH2C, RND1, RNF103, RNF111, RNF114, RNF115,
RNF13, RNF130, RNF138, RNF139, RNF141, RNF144A, RNF145, RNF169, RNF170, RNF183, RNF185, RNF19A, RNF19B, RNF2, RNF208, RNF213, RNF215, RNF216, RNF220, RNF25, RNF34, RNF38, RNF40, RNF43, RNF6,
RNFT2, RNH1, RNMT, RNPEP, ROBO3, ROCK1, ROCK2, ROGDI, ROM1, ROPN1L, ROR1, RP9, RPA2, RPAP1, RPAP2, RPAP3, RPEL1, RPF2, RPGR, RPH3AL, RPL10, RPL10A, RPL11, RPL12, RPL13,
RPL13A, RPL17, RPL17-C18orf32, RPL18, RPL19, RPL21, RPL22L1, RPL23, RPL23A, RPL24, RPL26, RPL26L1, RPL27, RPL27A, RPL28, RPL29, RPL3, RPL30, RPL34, RPL35A, RPL36A, RPL36A-HNRNPH2, RPL37, RPL37A, RPL3L,
RPL4, RPL7, RPL7A, RPL8, RPL9, RPLP0, RPLP1, RPN1, RPN2, RPP30, RPRD1A, RPRD1B, RPRD2, RPRM, RPS11, RPS12, RPS14, RPS15A, RPS16, RPS17, RPS18, RPS19BP1, RPS2, RPS20, RPS24,
RPS25, RPS26, RPS27, RPS27L, RPS29, RPS3, RPS4X, RPS6, RPS6KA4, RPS6KB1, RPS6KB2, RPS6KC1, RPS7, RPS9, RPSA, RPUSD2, RPUSD3, RPUSD4, RRAGA, RRAS, RRBP1, RREB1, RRM2B, RRP1, RRP12,
RRP1B, RRP36, RRP7A, RRS1, RSAD1, RSBN1L, RSL1D1, RSPH3, RSRC1, RSRP1, RSU1, RTBDN, RTCA, RTEL1, RTKN, RTKN2, RTN4IP1, RTN4R, RUNDC3A, RUNDC3B, RUNX1T1, RUNX2, RUSC1, RUSF1, RUVBL2,
RWDD2A, RWDD3, RWDD4, RXRB, RYBP, RYK, S100A10, S100A16, S100A2, S100PBP, S100Z, S1PR4, SACK1A, SACK1H, SACM1L, SAE1, SAFB2, SALL2, SALL4, SAMD11, SAMD3, SAMD4A, SAMD4B, SAMM50, SANBR,
SAP18, SAP25, SAP30, SAR1B, SARM1, SARS2, SART3, SAT1, SATB1, SATB2, SAV1, SAXO1, SBDS, SBF2, SBNO2, SCAF1, SCAF4, SCAI, SCAMP1, SCAMP3, SCAND1, SCAND3, SCAP, SCAPER, SCARA3,
SCARB1, SCD, SCFD1, SCFD2, SCGN, SCLT1, SCLY, SCMH1, SCML1, SCN1A, SCN3B, SCN4B, SCNM1, SCNN1D, SCO2, SCP2, SCRIB, SCRN1, SCRN3, SCRT1, SCYL2, SDAD1, SDCBP2, SDCCAG8, SDE2,
SDF2, SDF2L1, SDHAF2, SDHAF4, SDHB, SDHC, SDHD, SDK1, SDK2, SEC11A, SEC14L1, SEC22A, SEC22B, SEC22C, SEC23A, SEC23IP, SEC24B, SEC24C, SEC31A, SEC61B, SEC61G, SEC62, SECISBP2, SECISBP2L, SECTM1,
SEH1L, SEL1L, SELENBP1, SELENOF, SELENOH, SELENOK, SELENOM, SELENOP, SELENOT, SELENOV, SELENOW, SEMA3G, SEMA4C, SEMA4G, SEMA6A, SEMA6C, SENP1, SEPHS1, SEPSECS, SEPTIN1, SEPTIN10, SEPTIN11, SEPTIN12, SEPTIN2, SEPTIN7,
SEPTIN8, SEPTIN9, SERGEF, SERINC1, SERINC4, SERINC5, SERP1, SERPINA1, SERPINA11, SERPINA3, SERPINA6, SERPINA7, SERPINB6, SERPINB9, SERPINE2, SERPINF2, SERTAD1, SERTAD2, SESN1, SET, SETD1B, SETD3, SETD5, SETD6, SETDB1,
SETMAR, SEZ6, SF1, SF3A1, SF3A3, SF3B4, SFI1, SFPQ, SFR1, SFSWAP, SFT2D3, SFXN3, SFXN4, SGCB, SGCE, SGF29, SGK1, SGK2, SGK3, SGMS1, SGO1, SGSH, SGSM2, SGSM3, SH2B3,
SH2D3C, SH2D4A, SH3BGRL2, SH3BP4, SH3BP5L, SH3D19, SH3GL1, SH3PXD2B, SH3RF1, SH3RF2, SH3TC1, SH3YL1, SHANK2, SHC2, SHCBP1, SHF, SHLD2, SHLD3, SHQ1, SIAH1, SIDT2, SIKE1, SIN3A, SIRAL1, SIRPA,
SIRT1, SIRT3, SIRT4, SIRT6, SIRT7, SKA1, SKA2, SKA3, SKAP2, SKI, SKIC2, SKP1, SKP2, SLAIN2, SLC10A3, SLC11A1, SLC11A2, SLC12A6, SLC13A3, SLC14A1, SLC15A4, SLC16A1, SLC16A13, SLC16A3, SLC16A6,
SLC18B1, SLC1A5, SLC20A1, SLC22A23, SLC23A2, SLC24A1, SLC24A3, SLC25A1, SLC25A15, SLC25A16, SLC25A17, SLC25A19, SLC25A25, SLC25A26, SLC25A28, SLC25A3, SLC25A36, SLC25A39, SLC25A40, SLC25A43, SLC25A45, SLC25A47, SLC25A5, SLC25A53, SLC25A6,
SLC26A11, SLC26A6, SLC27A1, SLC27A5, SLC29A1, SLC2A10, SLC2A3, SLC2A4, SLC2A8, SLC30A1, SLC30A3, SLC30A9, SLC33A1, SLC35A1, SLC35A3, SLC35A5, SLC35B1, SLC35D1, SLC35D2, SLC35D4, SLC35E1, SLC35E2A, SLC35E4, SLC35H1, SLC36A4,
SLC37A2, SLC37A3, SLC38A1, SLC38A12, SLC38A2, SLC38A4, SLC38A6, SLC38A9, SLC39A11, SLC39A13, SLC39A14, SLC39A3, SLC39A5, SLC39A8, SLC39A9, SLC40A1, SLC43A1, SLC43A2, SLC44A1, SLC44A4, SLC45A4, SLC47A1, SLC49A4, SLC4A11, SLC4A2,
SLC4A5, SLC4A8, SLC50A1, SLC5A3, SLC5A9, SLC61A1, SLC66A1, SLC67A2, SLC6A12, SLC6A13, SLC6A14, SLC6A4, SLC6A6, SLC6A8, SLC71A1, SLC71A2, SLC71A3P, SLC75A1, SLC7A1, SLC7A5, SLC7A6, SLC7A6OS, SLC7A7, SLC9A1, SLC9B1,
SLCO2A1, SLCO2B1, SLCO4A1, SLF1, SLF2, SLIRP, SLK, SLTM, SLX9, SMAD1, SMAD3, SMAD4, SMAD5, SMAD6, SMAD7, SMAGP, SMARCA1, SMARCAL1, SMARCC2, SMARCD1, SMARCD2, SMARCD3, SMARCE1, SMC2, SMC3,
SMC6, SMCO4, SMDT1, SMG1, SMG6, SMG7, SMG8, SMG9, SMIM1, SMIM10L1, SMIM12, SMIM14, SMIM15, SMIM22, SMIM24, SMIM30, SMIM32, SMIM5, SMNDC1, SMO, SMOC1, SMOX, SMPD2, SMPD3, SMPD4,
SMTN, SMUG1, SMURF1, SMURF2, SMYD3, SMYD4, SNAP47, SNAPC3, SNAPC4, SNAPC5, SNAPIN, SNF8, SNIP1, SNORC, SNPH, SNRK, SNRNP25, SNRNP35, SNRNP48, SNRPA, SNRPA1, SNRPB2, SNRPC, SNRPD1, SNRPF,
SNRPG, SNRPN, SNTB2, SNTG1, SNU13, SNURF, SNX12, SNX14, SNX15, SNX16, SNX30, SNX31, SNX4, SNX5, SNX7, SOAT1, SOBP, SOCS1, SOCS2, SOCS3, SOCS5, SOCS6, SOD1, SOD2, SORBS2,
SORL1, SOS1, SOS2, SOWAHC, SOX18, SOX9, SP3, SP5, SP6, SP8, SPACA5, SPACA6, SPACA9, SPAG16, SPAG4, SPAG5, SPAG7, SPAG8, SPATA1, SPATA13, SPATA17, SPATA2, SPATA20, SPATA2L, SPATS2L,
SPC24, SPCS1, SPCS2, SPDL1, SPECC1L, SPEF2, SPEG, SPEN, SPG21, SPG7, SPHK2, SPIN1, SPIN2B, SPIN4, SPINK4, SPINK5, SPINT2, SPIRE2, SPMIP4, SPMIP5, SPNS1, SPNS2, SPOCD1, SPOP, SPPL2A,
SPPL3, SPRED2, SPRING, SPRY1, SPRY2, SPRY4, SPRYD4, SPRYD7, SPSB1, SPTAN1, SPTB, SPTBN1, SPTBN4, SPTLC1, SPTY2D1, SQSTM1, SRA1, SRARP, SRCIN1, SREBF2, SREK1, SREK1IP1, SRFBP1, SRGAP1, SRP54,
SRRD, SRRM2, SRRM3, SRRM5, SRRT, SRSF11, SRSF2, SRSF3, SRSF7, SRSF8, SRSF9, SS18, SS18L1, SS18L2, SSB, SSBP4, SSC4D, SSH1, SSH2, SSR2, SSR3, SSR4, SSTR3, SSTR5, SSUH2,
SSX2IP, ST3GAL2, ST3GAL6, ST7, ST7L, STAG2, STAM, STAM2, STAMBP, STAR, STARD10, STARD13, STARD3, STARD4, STARD5, STAT1, STAT3, STAT5B, STAU1, STEAP1B, STEAP2, STEEP1, STIM1, STIM2, STIP1,
STK11, STK11IP, STK16, STK17B, STK24, STK25, STK3, STK32C, STK36, STK38, STK4, STMN1, STMN3, STN1, STOML1, STOML2, STON2, STPG1, STRAP, STRN4, STT3A, STUB1, STUM, STX10, STX16,
STX16-NPEPL1, STX18, STX1A, STX3, STX7, STX8, STXBP1, STXBP2, STXBP3, STXBP4, STXBP5, STYX, STYXL1, SUB1, SUCLA2, SULF2, SULT1A1, SULT2A1, SUMF2, SUMO4, SUN2, SUOX, SUPT16H, SUPT4H1, SUPT5H,
SUPT6H, SURF1, SURF2, SUSD2, SVBP, SVIL, SVOP, SWI5, SYCP2, SYDE2, SYF2, SYNCRIP, SYNE1, SYNE4, SYNRG, SYP, SYPL1, SYPL2, SYS1, SYS1-DBNDD2, SYT17, SYT7, SYT8, SYTL1, SYTL5,
SYVN1, SZT2, TAB1, TAB3, TACC3, TACO1, TAF1, TAF10, TAF11, TAF12, TAF15, TAF1A, TAF1D, TAF2, TAF4, TAF4B, TAF5, TAF5L, TAF8, TAF9, TAF9B, TAFA2, TAFA5, TAFAZZIN, TAL1,
TAMM41, TANC1, TANGO2, TANGO6, TANK, TAOK3, TARS1, TAS1R1, TASOR2, TATDN1, TATDN3, TBC1D1, TBC1D10A, TBC1D13, TBC1D14, TBC1D16, TBC1D17, TBC1D2B, TBC1D31, TBC1D32, TBC1D5, TBC1D7, TBC1D8, TBC1D8B, TBCCD1,
TBCEL, TBCK, TBK1, TBL1X, TBL2, TBP, TBX21, TBX3, TBX6, TCAF2C, TCEA1, TCEA2, TCEAL4, TCF12, TCF7, TCF7L2, TCFL5, TCHP, TCIM, TCIRG1, TCP1, TCP11L2, TCTN3, TDP1, TDP2,
TDRD3, TDRD7, TEAD1, TEAD4, TECPR1, TECPR2, TECR, TEF, TEFM, TEKTIP1, TELO2, TENM3, TENT4A, TENT5A, TERF1, TERF2, TERF2IP, TES, TESK2, TEX10, TEX2, TEX261, TEX9, TF, TFDP1,
TFDP2, TFE3, TFEB, TFG, TFIP11, TFPI, TFPT, TFR2, TFRC, TGDS, TGFB1, TGFBI, TGFBR1, TGFBR2, TGFBR3L, TGFBRAP1, TGIF1, TGIF2, TGIF2-RAB5IF, TGS1, THADA, THAP1, THAP7, THAP9, THBS1,
THBS3, THBS4, THEM4, THG1L, THOC2, THOC5, THOP1, THPO, THSD1, THUMPD1, THUMPD2, TIA1, TICAM2, TICRR, TIGAR, TIGD1, TIGD2, TIGD4, TIGD5, TIMM10, TIMM13, TIMM23, TIMM23B, TIMM29, TIMM44,
TIMM50, TIMM8B, TIMMDC1, TIMP3, TINAGL1, TIPARP, TIPE2, TIPIN, TIPRL, TIRAP, TJAP1, TJP2, TJP3, TK2, TKFC, TKT, TLCD1, TLCD3B, TLE1, TLE3, TLE4, TLE6, TLK2, TLN2, TM2D1,
TM2D2, TM4SF1, TM4SF5, TM7SF2, TM9SF1, TM9SF2, TM9SF4, TMA16, TMBIM1, TMBIM6, TMC4, TMC7, TMC8, TMCC1, TMCC2, TMED10, TMED2, TMED6, TMED7, TMED9, TMEM101, TMEM117, TMEM120A, TMEM120B, TMEM121,
TMEM126A, TMEM127, TMEM134, TMEM140, TMEM147, TMEM14A, TMEM14B, TMEM150A, TMEM150B, TMEM161A, TMEM167A, TMEM167B, TMEM169, TMEM170B, TMEM178A, TMEM179B, TMEM18, TMEM182, TMEM183A, TMEM184A, TMEM184B, TMEM186, TMEM187, TMEM192, TMEM200A,
TMEM203, TMEM208, TMEM209, TMEM212, TMEM214, TMEM216, TMEM220, TMEM222, TMEM223, TMEM230, TMEM234, TMEM237, TMEM242, TMEM245, TMEM250, TMEM255A, TMEM259, TMEM260, TMEM263, TMEM266, TMEM267, TMEM272, TMEM278, TMEM35B, TMEM38B,
TMEM39A, TMEM41A, TMEM42, TMEM45B, TMEM50A, TMEM50B, TMEM51, TMEM52, TMEM59L, TMEM63B, TMEM64, TMEM67, TMEM68, TMEM69, TMEM70, TMEM87A, TMEM87B, TMEM8B, TMEM9, TMEM91, TMPO, TMPPE, TMSB10, TMTC1, TMTC2,
TMTC4, TMX1, TMX3, TNFAIP1, TNFAIP2, TNFAIP8, TNFRSF10B, TNFRSF10D, TNFRSF11A, TNFRSF1A, TNFRSF6B, TNFSF10, TNFSF12, TNIP1, TNIP2, TNK2, TNKS2, TNNI3K, TNNT1, TNNT2, TNPO1, TNPO2, TNPO3, TNRC6A, TNRC6B,
TNRC6C, TNS1, TNS2, TNS3, TOB1, TOB2, TOLLIP, TOM1, TOM1L2, TOMM20, TOMM22, TOMM34, TOMM40, TOMM5, TOMM7, TOP1, TOP3B, TOR1A, TOR1AIP2, TOR1B, TOR3A, TOX4, TP53, TP53BP2, TP53I11,
TP53I13, TP53I3, TPD52L2, TPH2, TPI1, TPK1, TPM1, TPM3, TPM4, TPPP, TPRA1, TPRG1L, TPRKB, TPT1, TPX2, TRA2B, TRABD2A, TRADD, TRAF2, TRAF7, TRAIP, TRAK1, TRAK2, TRAPPC10, TRAPPC11,
TRAPPC12, TRAPPC13, TRAPPC2, TRAPPC2B, TRAPPC2L, TRAPPC3, TRAPPC4, TRAPPC5, TRAPPC6A, TRAPPC8, TREX1, TREX2, TRGV1, TRGV4, TRIAP1, TRIB1, TRIB2, TRIB3, TRIM13, TRIM14, TRIM23, TRIM28, TRIM33, TRIM38, TRIM4,
TRIM41, TRIM44, TRIM45, TRIM6, TRIM6-TRIM34, TRIM65, TRIO, TRIP10, TRIP12, TRIP13, TRIP4, TRIT1, TRMO, TRMT1, TRMT10C, TRMT112, TRMT2A, TRMT44, TRMT5, TRMT6, TRMT61B, TRMU, TRNAU1AP, TRNP1, TRNT1,
TRPC1, TRPC4AP, TRPM7, TRPT1, TRRAP, TRUB2, TSC2, TSC22D1, TSC22D2, TSC22D3, TSC22D4, TSEN54, TSHZ1, TSLIG2, TSLIG3A, TSLIG3C, TSN, TSNAX, TSNAX-DISC1, TSPAN10, TSPAN14, TSPAN3, TSPAN4, TSPAN7, TSPOAP1,
TSR1, TSR2, TSTD3P, TTBK1, TTBK2, TTC1, TTC12, TTC16, TTC19, TTC21A, TTC21B, TTC23, TTC28, TTC3, TTC32, TTC33, TTC39A, TTC4, TTF2, TTI2, TTL, TTLL1, TTLL12, TTLL4, TTLL9,
TTPAL, TTR, TUBA1B, TUBA1C, TUBA4A, TUBB, TUBB2B, TUBB3, TUBB4B, TUBB8, TUBD1, TUBE1, TUBG2, TUBGCP2, TUBGCP5, TUBGCP6, TUFT1, TULP3, TULP4, TUSC2, TUT1, TVP23C, TXLNG, TXN, TXN2,
TXNDC12, TXNDC15, TXNDC17, TXNDC5, TXNIP, TXNL1, TXNL4A, TXNRD1, TXNRD2, TXNRD3, TYK2, TYMP, TYRO3, TYW1, TYW3, TYW5, U2AF1L4, U2AF2, U2SURP, UBA1, UBA2, UBA3, UBA6, UBAC1, UBAC2,
UBAP1, UBAP2, UBASH3A, UBASH3B, UBC, UBE2A, UBE2C, UBE2D1, UBE2D3, UBE2E1, UBE2E3, UBE2F, UBE2F-SCLY, UBE2H, UBE2K, UBE2L6, UBE2O, UBE2Q1, UBE2R2, UBE2S, UBE2V1, UBE2V2, UBE2W, UBE2Z, UBE3D,
UBE4B, UBIAD1, UBL5, UBL7, UBN2, UBQLN4, UBR1, UBR3, UBR4, UBTF, UBXN1, UBXN11, UBXN2A, UBXN2B, UBXN4, UBXN6, UCK1, UCKL1, UFD1, UFL1, UFSP1, UFSP2, UGDH, UGGT1, UGGT2,
UGP2, UGT2A3, UGT2B7, UHMK1, UHRF1, UHRF2, UIMC1, ULK4, UMPS, UNC119B, UNC13D, UNC45A, UNC50, UNC5B, UNC80, UNC93B1, UNKL, UPF1, UPF2, UPK3BL1, UQCC1, UQCC4, UQCC5, UQCC6, UQCRB,
UQCRH, UQCRQ, URB1, URB2, URGCP, URGCP-MRPS24, URI1, URM1, UROC1, UROD, USE1, USF1, USF2, USF3, USH1G, USP1, USP10, USP11, USP13, USP15, USP16, USP2, USP20, USP21, USP22,
USP24, USP25, USP28, USP30, USP37, USP39, USP40, USP45, USP47, USP48, USP54, USP9X, UTP11, UTP14A, UTP15, UTP23, UTP25, UTP6, UTRN, UTS2B, UXT, VAC14, VAMP1, VAMP2, VAMP4,
VAMP8, VANGL1, VANGL2, VAPB, VARS1, VARS2, VASN, VASP, VAT1L, VBP1, VCL, VCPKMT, VDAC1, VDAC2, VEGFA, VEGFB, VGF, VGLL4, VILL, VKORC1, VMA12, VMA22, VMAC, VMP1, VNN3P,
VOPP1, VPS11, VPS13B, VPS13D, VPS18, VPS26B, VPS29, VPS35L, VPS37C, VPS37D, VPS39, VPS41, VPS45, VPS4A, VPS4B, VPS50, VPS52, VPS53, VPS72, VPS8, VRK1, VRK3, VRTN, VSIG10, VSNL1,
VSX1, VTA1, VTI1B, VTN, VWA5B2, VWA7, WARS1, WAS, WASF1, WASF2, WASHC2A, WASHC4, WBP11, WBP1L, WBP4, WDHD1, WDPCP, WDR1, WDR11, WDR12, WDR18, WDR25, WDR26, WDR27, WDR38,
WDR4, WDR41, WDR45, WDR47, WDR53, WDR5B, WDR7, WDR70, WDR73, WDR74, WDR76, WDR77, WDR82, WDR89, WDSUB1, WFDC3, WFS1, WHAMM, WIPF2, WIZ, WNK2, WNT10A, WNT2B, WNT7A, WNT9B,
WRAP53, WRAP73, WRN, WRNIP1, WSB1, WSB2, WWC1, WWC2, WWC3, WWOX, WWP1, XAB2, XBP1, XKR9, XPNPEP1, XPO1, XPO4, XPO7, XRCC2, XRCC4, XRRA1, XTBD1, XXYLT1, XYLB, XYLT2,
YAF2, YARS1, YBX3, YDJC, YEATS4, YES1, YIF1B, YIPF1, YIPF2, YIPF3, YIPF5, YJU2, YJU2B, YME1L1, YOD1, YPEL1, YPEL2, YPEL4, YPEL5, YTHDC2, YTHDF2, YTHDF3, YWHAB, YWHAE, YWHAQ,
YWHAZ, YY1, ZAR1L, ZBBX, ZBED1, ZBED3, ZBED6, ZBED8, ZBED8L, ZBTB1, ZBTB10, ZBTB12, ZBTB14, ZBTB17, ZBTB20, ZBTB3, ZBTB34, ZBTB35, ZBTB37, ZBTB38, ZBTB4, ZBTB41, ZBTB46, ZBTB5, ZBTB7A,
ZBTB8A, ZBTB9, ZC3H10, ZC3H11A, ZC3H12A, ZC3H15, ZC3H18, ZC3H3, ZC3H4, ZC3H6, ZC3H7A, ZC3H8, ZC3HC1, ZCCHC2, ZCCHC4, ZCCHC7, ZCCHC9, ZCWPW1, ZCWPW2, ZDHHC1, ZDHHC13, ZDHHC18, ZDHHC2, ZDHHC20, ZDHHC21,
ZDHHC24, ZEB1, ZER1, ZFAND1, ZFAND2A, ZFAND2B, ZFAND3, ZFAND4, ZFAND5, ZFAND6, ZFAT, ZFP14, ZFP2, ZFP30, ZFP36, ZFP41, ZFP64, ZFP69B, ZFP90, ZFP91, ZFP91-CNTF, ZFPL1, ZFPM1, ZFR, ZFTA,
ZFTRAF1, ZFX, ZFYVE16, ZFYVE26, ZFYVE28, ZHX2, ZHX3, ZKSCAN1, ZKSCAN4, ZMAT2, ZMAT3, ZMIZ1, ZMIZ2, ZMYM1, ZMYM2, ZMYM4, ZMYM5, ZMYND11, ZMYND12, ZNF100, ZNF114, ZNF117, ZNF12, ZNF138, ZNF143,
ZNF148, ZNF16, ZNF160, ZNF165, ZNF169, ZNF18, ZNF180, ZNF181, ZNF182, ZNF189, ZNF195, ZNF2, ZNF20, ZNF207, ZNF217, ZNF221, ZNF23, ZNF232, ZNF233, ZNF234, ZNF235, ZNF248, ZNF25, ZNF250, ZNF251,
ZNF256, ZNF26, ZNF260, ZNF263, ZNF264, ZNF267, ZNF274, ZNF275, ZNF28, ZNF280A, ZNF280C, ZNF280D, ZNF282, ZNF283, ZNF284, ZNF3, ZNF30, ZNF316, ZNF320, ZNF324B, ZNF326, ZNF329, ZNF331, ZNF333, ZNF337,
ZNF346, ZNF350, ZNF354A, ZNF362, ZNF383, ZNF385A, ZNF385C, ZNF391, ZNF395, ZNF396, ZNF397, ZNF398, ZNF410, ZNF414, ZNF419, ZNF425, ZNF426, ZNF429, ZNF433, ZNF442, ZNF446, ZNF449, ZNF45, ZNF451, ZNF468,
ZNF473, ZNF48, ZNF483, ZNF484, ZNF490, ZNF491, ZNF500, ZNF501, ZNF507, ZNF511, ZNF511-PRAP1, ZNF514, ZNF524, ZNF526, ZNF528, ZNF547, ZNF549, ZNF550, ZNF551, ZNF554, ZNF557, ZNF558, ZNF564, ZNF567, ZNF568,
ZNF569, ZNF57, ZNF570, ZNF572, ZNF574, ZNF576, ZNF579, ZNF580, ZNF581, ZNF583, ZNF584, ZNF587B, ZNF589, ZNF592, ZNF593, ZNF596, ZNF598, ZNF600, ZNF605, ZNF607, ZNF608, ZNF609, ZNF614, ZNF615, ZNF619,
ZNF620, ZNF621, ZNF627, ZNF629, ZNF641, ZNF646, ZNF649, ZNF653, ZNF66, ZNF668, ZNF670, ZNF670-ZNF695, ZNF675, ZNF682, ZNF689, ZNF691, ZNF692, ZNF699, ZNF7, ZNF700, ZNF703, ZNF704, ZNF706, ZNF707, ZNF708,
ZNF709, ZNF710, ZNF711, ZNF721, ZNF738, ZNF746, ZNF747, ZNF749, ZNF75D, ZNF76, ZNF765, ZNF766, ZNF775, ZNF776, ZNF778, ZNF781, ZNF783, ZNF784, ZNF79, ZNF821, ZNF823, ZNF827, ZNF829, ZNF830, ZNF837,
ZNF839, ZNF844, ZNF845, ZNF846, ZNF852, ZNF862, ZNF875, ZNF879, ZNF91, ZNF92, ZNHIT1, ZNHIT2, ZNHIT3, ZNHIT6, ZNRF1, ZNRF3, ZPR1, ZRSR2, ZSCAN12, ZSCAN20, ZSCAN26, ZSCAN30, ZSCAN31, ZSCAN5A, ZSCAN9,
ZSWIM1, ZSWIM4, ZSWIM7, ZSWIM8, ZWILCH, ZYX, ZZEF1
